# negative regulation of transcription from RNA polymerase II promoter in response to stress

Organism: Homo sapiens
Source: miEAA, miRPathDB GO Biological process mature

microRNAs (1):
- hsa-miR-155-5p
